Organism: Homo sapiens
Source: Gene Ontology annotations
Aspect: molecular function
Evidence codes: EXP inferred from experiment; IBA biological aspect of ancestor; IDA direct assay; IEA electronic annotation; IMP mutant phenotype; ISS sequence or structural similarity; NAS non-traceable author statement; TAS traceable author statement

Genes annotated directly (12):
- MTPAP: enables, IDA PMID:21292163; IDA PMID:22661577; IEA; IBA
- PAPOLA: enables, IDA PMID:7590244; IDA PMID:8302877; TAS; IEA; 2 more
- PAPOLB: enables, IEA; IBA
- PAPOLG: enables, EXP PMID:11287430; EXP PMID:11431479; IDA PMID:11463842; TAS; 2 more
- TENT2 (terminal nucleotidyltransferase 2): enables, IDA PMID:15070731; IDA PMID:23200856; IDA PMID:31792053; IEA; 1 more
- TENT4A (terminal nucleotidyltransferase 4A): enables, IEA; ISS; IBA
- TENT4B (terminal nucleotidyltransferase 4B): enables, EXP PMID:21788334; IDA PMID:28383716; IEA; IBA
- TENT5A (terminal nucleotidyltransferase 5A): enables, IDA PMID:33882302; IEA; IBA
- TENT5B (terminal nucleotidyltransferase 5B): enables, IDA PMID:32009146; EXP PMID:34048638; IEA; IBA
- TENT5C (terminal nucleotidyltransferase 5C): enables, IDA PMID:28931820; IDA PMID:32009146; EXP PMID:34048638; IEA; 1 more
- TENT5D (terminal nucleotidyltransferase 5D): enables, IDA PMID:28931820; IMP PMID:32433990; IEA; IBA
- TUT1 (terminal uridylyl transferase 1, U6 snRNA-specific): enables, IDA PMID:18288197; EXP PMID:21102410; IDA PMID:28589955; TAS; 1 more

Complexes and other annotated entities (2):
- TRAMP complex, TENT4A-ZCCHC7 variant: enables, NAS PMID:21855801
- TRAMP complex, TENT4B-ZCCHC7 variant: enables, NAS PMID:21855801

GO term: poly(A) RNA polymerase activity
Catalysis of the reaction: ATP + RNA(n) = diphosphate + RNA(n)-3'-adenine ribonucleotide. The primer may be an RNA or DNA fragment, or oligo(A) bearing a 3'-OH terminal group.
Identifier: GO:1990817
Synonyms: polynucleotide adenylyltransferase activity; RNA adenylating enzyme; RNA adenyltransferase activity; RNA adenylyltransferase activity
Parent terms: is a adenylyltransferase activity
